Organism: Homo sapiens
Source: Harmonizome dataset GeneRIF Biological Term Annotations
Set type: biological term
Association: gene-biological term associations from literature-supported statements describing functions of genes
Measurement: association by literature curation

Genes (7):
DNMT1, LRP6, MIR126, MIR140, PIK3R2, TNF, TNFSF11

Set: mir1263p
